TERF2
Homo sapiens, Harmonizome dataset Pathway Commons Protein-Protein Interactions

telomeric repeat binding factor 2. This gene encodes a telomere specific protein, TERF2, which is a component of the telomere nucleoprotein complex. This protein is present at telomeres in metaphase of the cell cycle, is a second negative regulator of telomere length and plays a key role in the protective activity of telomeres. While having similar telomere binding activity and domain organization, TERF2 differs from TERF1 in that its N terminus is basic rather than acidic. [provided by RefSeq, Jul 2008] (NCBI Entrez Gene Database, 7014)

Link: http://www.ncbi.nlm.nih.gov/gene/7014
Set type: interacting protein
Association: protein-protein associations from low-throughput or high-throughput protein-protein interaction data
Measurement: association by data aggregation

Genes (520):
PRDM16, TF, ORC3, MARK3, NUP188, HMGB2, TRIM47, RYR2, CLPB, BCAS2, HOXA9, RAB1A, ANXA2, HMGN3, TUBB, CALD1, UTRN, KPNB1, S100A8, HEXIM1, CPSF6, SEPTIN9, EME1, NFATC2, ACD,
HPF1, TFCP2L1, MECP2, SNRPA, LSM14A, HMMR, PKNOX1, CLASP1, POLDIP3, FIP1L1, TSPYL1, HMGN2, CTCF, TTF2, GFAP, DYNLL2, YY1, TINF2, SET, SP3, NR2F2, BAG3, AP2A2, TIMM44, CCDC137,
CCDC12, RBM33, ATG5, POLE2, MTA3, PML, ZNF768, PRMT1, MYL12A, ABL1, NUMA1, MACF1, PPIL1, ZBTB7A, HSPA4L, CKAP5, BRD2, OSBPL11, SNRPE, PCNA, TAF2, DST, ANXA5, TNPO2, SERPINE1,
TXN, ZMAT5, MYOM2, NEFM, RNF40, ARID1A, RTL6, RPS7, PDCD7, COL1A1, MBD2, NMD3, RPS4X, CHD7, SYNE2, TBPL1, NFIA, PLS3, HSP90AA1, CLOCK, RPRD1A, XPO5, TP53BP1, ATP5PO, ARID2,
OCM2, HEXIM2, C1orf35, NR2F1, TFAP4, DNAJC9, YEATS2, HOXC9, ORC6, TNRC6C, PRMT5, BRD7, NASP, MSX1, MCPH1, MTREX, HMGB3, APEX1, GSTP1, BAIAP2L1, MDC1, RPL38, ATP2B1, ARCN1, PRPS1L1,
NUCLEOLIN, PPP1CA, PPP1R10, ARL8B, ATN1, DDX24, PLOD1, BAG5, DCLRE1B, CSNK2B, TIA1, RBFOX2, PABPC4, BACH1, TDRD6, SRPX, SF3B2, ESS2, TP53, TNKS, BTAF1, RPL30, RPA2, TFIP11, HSP90B1,
ZNF335, MYH10, TFCP2, GNL3L, SEC16A, SP1, CSNK2A2, TBX1, DMD, AP3B1, ABCD1, ARL1, PPP6R3, VRK1, RAVER1, ASS1, EHMT2, PAXBP1, U2AF2, TOP3A, NXNL1, NUP50, ATG16L1, CHAF1A, NT5DC2,
TAF15, ACLY, RNF113A, ERCC4, ASH2L, PSMB4, VIRMA, DDX3X, TMSB10, REPIN1, PCMT1, AASS, PRPF19, NME4, RAD50, ATG3, VAT1, LYAR, SKA3, PLOD2, KPNA2, UPF1, HOXC8, TLN1, ZC3H13,
SP100, CTBP1, MUS81, SSBP1, RPS19BP1, HEY1, GTSE1, ZC3H4, RPL11, KLF16, H2AX, STN1, SAP130, RNPC3, SIAH1, USP15, LARP7, BMI1, WRN, SRSF11, PUM2, TNPO1, HNRNPA1, MAGOHB, SRP19,
SDF2L1, MZT2B, CFL1, CHRAC1, TARDBP, POT1, RPL13, CNOT12, MSANTD4, WDR41, PGAM5, WDR48, RPS8, TOX4, UGDH, BLM, AP3M1, SLC25A1, CENPF, ZBTB7B, HSPA1B, PARP2, FIS1, MCCC2, OSBPL9,
DHX40, RSBN1L, GANAB, MYO10, MCM3AP, TEX10, TIPRL, KCTD15, BMP2K, PPP1CB, TBC1D15, RPS14, HSPH1, RABAC1, SNRNP70, NUP155, RCBTB1, LENG1, SRI, THOC2, TECPR1, ZNF462, SIN3B, WIZ, PFKL,
MDM2, PRDX4, IVD, NACA, HOXB9, SNRNP35, WDR5, LSM2, ZZZ3, GPATCH8, RPS28, SLX4IP, LRRC1, TMED10, ZHX3, EDC3, NAV3, FLYWCH1, SMARCE1, PYCR2, ACTR1A, DNAJB11, GTF2A1, PCBP1, SNAP29,
GCN1, COA5, SSRP1, SEC24B, SH3GLB1, UHRF2, SLX4, NEXMIF, CCDC59, ADISSP, ERH, RAN, FXR2, SACK1D, NFIC, CSE1L, CCNT1, PRPF31, MRE11, MARCKS, ORC1, DDB1, THRAP3, IPO5, CDC23,
CTPS1, RING1, EHMT1, FBXO21, XPO1, DNAJA2, MSH3, CYFIP1, SMARCA5, G3BP2, ATP5MK, RAB10, GATAD2A, ORC2, TCOF1, MIDEAS, MCM7, MAP7D2, IRS4, HIKESHI, RPA3, CHD8, NFRKB, CHEK1, MARK2,
GTF2A2, REST, BCKDK, DES, LDHB, PITRM1, CDK9, CARM1, HMGN4, ZGPAT, SRRM2, BET1, DDX21, DKC1, SMARCB1, PDCD6, RPS27, TUBA1C, TRIP11, FLNA, MYL6, ASF1A, BANP, SYNE1, NGEF,
MTCL3, TUBA1A, YKT6, ERCC1, MARF1, MED30, KIF13B, ZKSCAN4, PRC1, TERF1, PRDX3, LLGL1, SNX3, MKI67, SF3B5, LANCL2, MED8, ATG12, PLK1, EEFSEC, RPS6, XRCC6, DARS2, WDR4, FOXJ3,
RPRD1B, RALGAPA1, RBM39, PLAT, MYH9, IER3IP1, COX5B, CAMSAP3, MSH2, SRSF6, RPS11, CDK2, RER1, NCOR1, ATP2B3, THYN1, HDAC1, STUB1, CEP55, ZC3H18, MAZ, SNX22, GID8, DHX37, NR2F6,
UBP1, RAE1, DDX39A, DDX39B, ARMC6, RAB23, WDR82, PNMA2, ATM, RPL35A, CELF2, CCNT2, H1-3, UBC, AFAP1L2, CDC37, ATG16L2, SF3B4, ALYREF, POLR2A, SAP30BP, NOP53, SLX1B, ZNF703, SMARCC2,
SMC3, S100A7, HMGN1, HSPA4, CAD, SUMO2, REV3L, DUSP11, CYLC2, ZC3HAV1L, HMGA1, NBN, BRCA1, NAIF1, CLASRP, ZNF281, RPS10, CDC42, CDK13, DHX33, USF2, ACTN1, VARS1, RPA1, TEP1,
ARHGAP20, HMGB1, ANAPC10, CLK3, VCP, ESRRA, GIPC1, TOPBP1, SLC25A13, UPF2, ELAVL1, TALDO1, XRCC5, USP9X, TRPC5, SLTM, RAC3, DCAF10, SEH1L, TERF2IP, TOP2A, GNMT, PTMA, IDH3A, PPM1G,
INO80E, RASGEF1C, CUL2, TMPO, PTBP3, TRIM33, YIPF1, MACROD2, KPNA1, BCL7C, POLD1, PPP1R2, DNTTIP1, RBM15B, RAB8B, HDAC2, GTF2I, CABIN1, DAZAP1, TOR1AIP1
